malignant peripheral nerve sheath tumor
Xenopus tropicalis, Alliance of Genome Resources disease annotations

Identifier: DOID:5940
Synonyms: malignant neoplasm of the peripheral nerve sheath; malignant peripheral nerve sheath tumors
Parent terms: is a peripheral nerve sheath neoplasm; is a peripheral nerve schwannoma
Evidence codes: IEA electronic annotation

Associated genes (2):
- tp53 (tumor protein p53): implicated via orthology, IEA based on tp53 (Dre)
- kdm4b (lysine (K)-specific demethylase 4B): implicated via orthology, IEA based on KDM4B (Hsa)
